Disease: Hodgkin Disease
Species: Homo sapiens
Database: DisGeNET, curated associations
UMLS: C0019829
Class: Neoplastic Process

Associated genes (22):
- REL (REL proto-oncogene, NF-kB subunit): score 0.55; CGI, CTD; 1 papers
- GATA3 (GATA binding protein 3): score 0.46; CTD; 1 papers
- KLHDC8B (kelch domain containing 8B): score 0.41; CTD; 0 papers
- TNFRSF8 (TNF receptor superfamily member 8): score 0.40; CTD; 2 papers
- PVT1 (Pvt1 oncogene): score 0.40; CTD; 1 papers
- CD274 (CD274 molecule): score 0.40; CGI; 0 papers
- NFKBIA (NFKB inhibitor alpha): score 0.38; CTD; 1 papers
- CFLAR (CASP8 and FADD like apoptosis regulator): score 0.36; CTD; 1 papers
- GSTP1 (glutathione S-transferase pi 1): score 0.35; CTD; 1 papers
- SOCS1 (suppressor of cytokine signaling 1): score 0.34; CGI; 0 papers
- CDK2 (cyclin dependent kinase 2): score 0.33; CGI; 0 papers
- IFNA2 (interferon alpha 2): score 0.33; CTD; 1 papers
- TNFAIP3 (TNF alpha induced protein 3): score 0.33; CGI; 0 papers
- UGT1A1 (UDP glucuronosyltransferase family 1 member A1): score 0.33; CTD; 1 papers
- CSF3 (colony stimulating factor 3): score 0.32; CTD; 1 papers
- PTPN1 (protein tyrosine phosphatase non-receptor type 1): score 0.31; CTD; 1 papers
- GAP43 (growth associated protein 43): score 0.30; GENOMICS_ENGLAND; 1 papers
- ITK (IL2 inducible T cell kinase): score 0.30; GENOMICS_ENGLAND; 0 papers
- RELN (reelin): score 0.30; GENOMICS_ENGLAND; 1 papers
- MTHFD2 (methylenetetrahydrofolate dehydrogenase (NADP+ dependent) 2, methenyltetrahydrofolate cyclohydrolase): score 0.30; CTD; 1 papers
- GAL (galanin and GMAP prepropeptide): score 0.30; GENOMICS_ENGLAND; 1 papers
- NRSN1 (neurensin 1): score 0.30; GENOMICS_ENGLAND; 1 papers
